# AGROCLAVINE

Organism: Homo sapiens
Source: Probes & Drugs

Targets (20):
- ALDH1A1 (aldehyde dehydrogenase 1 family member A1): biochemical pActivity 4.6
- AMPC: biochemical pActivity 4.4
- CYP2D6 (cytochrome P450 family 2 subfamily D member 6 (gene/pseudogene)): biochemical pActivity 5.7
- DRD2 (dopamine receptor D2): biochemical pActivity 6.05
- HTR1A (5-hydroxytryptamine receptor 1A): biochemical pActivity 6.85
- HTR1B (5-hydroxytryptamine receptor 1B): biochemical pActivity 6.85
- HTR1D (5-hydroxytryptamine receptor 1D): biochemical pActivity 6.85
- HTR1F (5-hydroxytryptamine receptor 1F): biochemical pActivity 6.85
- HTR2A (5-hydroxytryptamine receptor 2A): biochemical pActivity 6.57
- HTR2B (5-hydroxytryptamine receptor 2B): biochemical pActivity 6.57
- HTR2C (5-hydroxytryptamine receptor 2C): biochemical pActivity 6.57
- IMPA1 (inositol monophosphatase 1): biochemical pActivity 4.5
- KEAP1 (kelch like ECH associated protein 1): biochemical pActivity 4.42
- KMT2A (lysine methyltransferase 2A): biochemical pActivity 4.55
- MAPT (microtubule associated protein tau): biochemical pActivity 4.82
- MEN1 (menin 1): biochemical pActivity 4.55
- MEX-5: biochemical pActivity 5.06
- NFE2L2 (NFE2 like bZIP transcription factor 2): biochemical pActivity 4.42
- POS-1: biochemical pActivity 4.95
- TGR: biochemical pActivity 5.65
